Organism: Homo sapiens
Source: Harmonizome dataset WikiPathways Pathways 2024
Set type: pathway
Association: protein-pathway associations from curated pathways
Measurement: association by literature curation

Genes (16):
GLI3 STK36 GLI2 DHH PTCH2 SHH PTCH1 SMO IHH GRK2 SIN3A SUFU SAP18 BMAL1 GLI1 KIF7

Gene set: Hedgehog signaling
Link: https://www.wikipathways.org/pathways/WP47.html
